# decreased bone mineral density of lumbar vertebrae

Organism: Mus musculus
Source: Mouse Genome Informatics, Mammalian Phenotype annotations of single-gene genotypes

reduction in the quantitative measurement value of mineral content of bone in any of the bony segments of the spine located anterior to the sacral vertebrae and posterior to the thoracic vertebrae

Genes whose perturbation gives this phenotype (3):
- Aspa (aspartoacylase): Aspa<tm1Mata>/Aspa<tm1Mata> PMID:14572139
- Twsg1 (twisted gastrulation BMP signaling modulator 1): Twsg1<tm1Nosa>/Twsg1<tm1Nosa> PMID:12665593
- Zbtb40 (zinc finger and BTB domain containing 40): Zbtb40<em1Clab>/Zbtb40<em1Clab> PMID:32497039

Identifier: MP:0021190
Synonyms: decreased lumbar vertebrae bone mineral density; reduced BMD of lumbar vertebrae
Parent terms: is a abnormal lumbar vertebrae morphology; is a decreased bone mineral density of presacral vertebrae
